# insulin-like growth factor binding

Organism: Gallus gallus
Source: Gene Ontology annotations
Aspect: molecular function
Evidence codes: IBA biological aspect of ancestor; IEA electronic annotation

Binding to an insulin-like growth factor, any member of a group of polypeptides that are structurally homologous to insulin and share many of its biological activities, but are immunologically distinct from it.

Genes annotated directly (1):
- IGF2R (insulin like growth factor 2 receptor): enables, IBA; IEA

Genes annotated directly: enables, IEA (9):
A0A8V0XYB6, IGF1R, IGFBP1, IGFBP2, IGFBP4, IGFBP5, IGFBP7, KAZALD1, LOC769726

Further genes annotated to more specific terms (4):
ITGAV, INSR, ITGB3, ITGA6

Identifier: GO:0005520
Synonyms: IGF binding
Parent terms: is a growth factor binding
Child terms with annotated genes: insulin-like growth factor I binding (9); insulin-like growth factor II binding (5)
